GO term: glutathione biosynthetic process
Species: Macaca mulatta
Database: Gene Ontology annotations
Description: The chemical reactions and pathways resulting in the formation of glutathione, the tripeptide glutamylcysteinylglycine, which acts as a coenzyme for some enzymes and as an antioxidant in the protection of sulfhydryl groups in enzymes and other proteins.
Identifier: GO:0006750
Synonyms: glutathione anabolism; glutathione biosynthesis; glutathione formation; glutathione synthesis
Parent terms: is a glutathione metabolic process; is a nonribosomal peptide biosynthetic process; is a modified amino acid biosynthetic process; is a sulfur compound biosynthetic process
Aspect: biological process
Evidence codes: IBA biological aspect of ancestor; IEA electronic annotation

Genes annotated directly (3):
- GCLC (glutamate-cysteine ligase catalytic subunit): involved in, IBA; IEA
- GSS (glutathione synthetase): involved in, IEA; IBA
- GCLM (glutamate-cysteine ligase modifier subunit): involved in, IBA; IEA

Genes annotated directly: involved in, IEA (4):
HAGH, MGST2, SLC1A1, SLC1A2
